endopeptidase activator activity
Xenopus tropicalis, Gene Ontology annotations

Binds to and increases the activity of an endopeptidase.

Identifier: GO:0061133
Parent terms: is a peptidase activator activity; is a endopeptidase regulator activity
Child terms with annotated genes: cysteine-type endopeptidase activator activity (8)
Aspect: molecular function
Evidence codes: IBA biological aspect of ancestor; ISS sequence or structural similarity

Genes annotated directly (5):
- adrm1 (ADRM1 26S proteasome ubiquitin receptor): enables, ISS
- elp2 (elongator acetyltransferase complex subunit 2): enables, ISS
- psme1 (proteasome activator subunit 1): enables, IBA
- psme2 (proteasome activator subunit 2): enables, IBA
- psme3 (proteasome activator subunit 3): enables, IBA

Further genes annotated to more specific terms (8):
- LOC101732196 (apoptosis-associated speck-like protein containing a CARD)
- LOC116407632 (NACHT, LRR and PYD domains-containing protein 1b allele 2-like)
- LOC116407562 (NACHT, LRR and PYD domains-containing protein 1b allele 3-like)
- LOC108648783
- LOC100487218 (uncharacterized LOC100487218)
- LOC108644487 (neurofilament heavy polypeptide-like)
- nlrp1 (NLR family, pyrin domain containing 1)
- bad (BCL2 associated agonist of cell death)
